Organism: Mus musculus
Source: Gene Ontology annotations
Aspect: molecular function
Evidence codes: IEA electronic annotation; ISO sequence orthology; ISS sequence or structural similarity

Genes annotated directly (1):
- Cyp2r1 (cytochrome P450, family 2, subfamily r, polypeptide 1): enables, ISS; IEA; ISO

Further genes annotated to more specific terms (2):
Gc, Vdr

GO term: D3 vitamins binding
Binding to D3 vitamins.
Identifier: GO:1902271
Parent terms: is a vitamin D binding
Child terms with annotated genes: calcitriol binding (1); calcidiol binding (1)
